cfa-miR-8867
Canis lupus familiaris, miRDB v6.0

Method: targets predicted by MirTarget, scored from 50 to 100; a score above 80 is most likely real

Predicted targets, score 80 to 90 (60):
- RARS1 (arginyl-tRNA synthetase 1)
- VAMP9 (vesicle associated membrane protein 9)
- TOP1 (DNA topoisomerase I)
- NSD1 (nuclear receptor binding SET domain protein 1)
- POMP (proteasome maturation protein)
- RFPL4A (ret finger protein like 4A)
- BIN2 (bridging integrator 2)
- SEPTIN10 (septin 10)
- RPS6KB1 (ribosomal protein S6 kinase B1)
- AQP4 (aquaporin 4)
- KCNH7 (potassium voltage-gated channel subfamily H member 7)
- DSC1 (desmocollin 1)
- TM9SF2 (transmembrane 9 superfamily member 2)
- PAQR5 (progestin and adipoQ receptor family member 5)
- RLIM (ring finger protein, LIM domain interacting)
- DLG2 (discs large MAGUK scaffold protein 2)
- NR1D2 (nuclear receptor subfamily 1 group D member 2)
- JAK2 (Janus kinase 2)
- PHLDB2 (pleckstrin homology like domain family B member 2)
- SLU7 (SLU7 homolog, splicing factor)
- PDIA6 (protein disulfide isomerase family A member 6)
- SGIP1 (SH3GL interacting endocytic adaptor 1)
- CXCL8 (C-X-C motif chemokine ligand 8)
- TBX5 (T-box transcription factor 5)
- PPP3CA (protein phosphatase 3 catalytic subunit alpha)
- PPP1R1C (protein phosphatase 1 regulatory inhibitor subunit 1C)
- LOC492114 (DDB1- and CUL4-associated factor 12-like protein 2)
- LPCAT2 (lysophosphatidylcholine acyltransferase 2)
- PAIP2 (poly(A) binding protein interacting protein 2)
- SLC2A9 (solute carrier family 2 member 9)
- COL13A1 (collagen type XIII alpha 1 chain)
- MIA2 (MIA SH3 domain ER export factor 2)
- MBNL1 (muscleblind like splicing regulator 1)
- INPPL1 (inositol polyphosphate phosphatase like 1)
- ASF1A (anti-silencing function 1A histone chaperone)
- PTAR1 (protein prenyltransferase alpha subunit repeat containing 1)
- FOXN2 (forkhead box N2)
- BNIP2 (BCL2 interacting protein 2)
- MARK3 (microtubule affinity regulating kinase 3)
- EXOC8 (exocyst complex component 8)
- SNX10 (sorting nexin 10)
- LIAS (lipoic acid synthetase)
- VPS37A (VPS37A subunit of ESCRT-I)
- LOC610310 (torsin-1A-interacting protein 2)
- NEXMIF (neurite extension and migration factor)
- ATP10B (ATPase phospholipid transporting 10B (putative))
- DCP1A (decapping mRNA 1A)
- DNAJC10 (DnaJ heat shock protein family (Hsp40) member C10)
- TMEM65 (transmembrane protein 65)
- DDX50 (DExD-box helicase 50)
- TSSK3 (testis specific serine kinase 3)
- TMEM106B (transmembrane protein 106B)
- F9 (coagulation factor IX)
- SGCE (sarcoglycan epsilon)
- PLPPR4 (phospholipid phosphatase related 4)
- MID1 (midline 1)
- HYCC1 (hyccin PI4KA lipid kinase complex subunit 1)
- MIPOL1 (mirror-image polydactyly 1)
- POLR1D (RNA polymerase I and III subunit D)
- BTG2 (BTG anti-proliferation factor 2)

Predicted targets, score 90 to 100 (41):
ALPK3, ARL6IP6, ASXL2, CCDC146, CCK, CHCHD8, DDX3X, DPAGT1, EBNA1BP2, FRMD6, HECTD2, HELQ, HNRNPLL, KIF4A, LOC106557817, LOC490151, MAPK6, MARCHF6, MTR, NPNT, NRG3, PBRM1, PDIK1L, PGGT1B, PPIL4,
PROSER1, RFK, RNF6, SCAI, SENP6, SESN1, SLITRK3, STX7, TBX15, TCEA1, TMED5, TSLIG2, UBE2V2, UBR5, ZBTB8A, ZFP36

Transcript models since retired from RefSeq, score 80 or more (178):
XM_014121867, XM_014113695, XM_014110282, XM_014117395, XM_005623846, XM_005632445, XM_005632450, XM_005629935, XM_536601, XM_014110043, XM_005619168, XM_014110147, XM_014111750, XM_014111857, XM_005633420, XM_014120778, XM_005627912, XM_014108752, XM_005634577, XM_005631190, XM_005634582, XM_014121869, XM_014109406, XM_014109405, XM_005632439,
XM_851068, XM_014110200, XM_005623340, XM_014117832, XM_005619236, XM_014122527, XM_014121103, XM_861130, XM_014111623, XM_014120136, XM_014113688, XM_005621881, XM_544664, XM_014117578, XM_014113691, XM_014109883, XM_005621311, XM_005629180, XM_847417, XM_014107455, XM_537352, XM_014113690, XM_014122526, XM_533013, XM_014106885,
XM_014108045, XM_005634585, XM_005633422, XM_014110762, XM_535985, XM_005634586, XM_005616682, XM_014112930, XM_014106503, XM_005630989, XM_014110148, XM_014113041, XM_005637955, XM_014111856, XM_005634583, XM_005621312, XM_005639883, XM_014106499, XM_005632441, XM_005621310, XM_005634332, XM_014115866, XM_014113689, XM_014117068, XM_005639913,
XM_005634581, XM_014113687, XM_005634334, XM_005625743, XM_005633423, XM_005627765, XM_005634584, XM_005621887, XM_005632453, XM_014122532, XM_014111783, XM_005630990, XM_005624676, XM_014110146, XM_014117396, XM_005633419, XM_005634579, XM_005623339, XM_014117196, XM_014109760, XM_005628562, XM_005636270, XM_005619165, XM_014106886, XM_014119850,
XM_005632448, XM_005627911, XM_005641978, XM_005623845, XM_014118119, XM_005633417, XM_014118118, XM_540305, XM_014115864, XM_005621886, XM_014106546, XM_005627829, XM_005637954, XM_014121868, XM_014110417, XM_005641507, XM_014119796, XM_014110199, XM_014110541, XM_014112726, XM_005619167, XM_014113692, XM_005623396, XM_014117397, XM_014112989,
XM_014112317, XM_005630676, XM_541237, XM_014115625, XM_005620197, XM_005619169, XM_547272, XM_005632440, XM_014122534, XM_005619226, XM_005621889, XM_005629406, XM_005629508, XM_005632449, XM_005621883, XM_014111839, XM_014119117, XM_014115504, XM_005623203, XM_014110764, XM_014110761, XM_005630677, XM_005632452, XM_005632442, XM_005639881,
XM_005633416, XM_005639041, XM_014114809, XM_014110201, XM_014111837, XM_014114464, XM_005615634, XM_005615633, XM_005637443, XM_014113698, XM_005634333, XM_005627910, XM_003432964, XM_014108050, XM_005630679, XM_005639668, XM_532221, XM_005641977, XM_005633590, XM_005623842, XM_014106504, XM_532888, XM_014115665, XM_005633418, XM_547338,
XM_014122535, XM_014122440, XM_005639312
